Set: Homo sapiens
Organism: Homo sapiens
Source: Enrichr library VirusMINT
Set type: human proteins that interact, or are predicted to interact, with a virus or viral protein
Resource: http://mint.bio.uniroma2.it/download.html

Genes (22):
- HSPA1B (heat shock protein family A (Hsp70) member 1B)
- UBTF (upstream binding transcription factor)
- GOPC (golgi associated PDZ and coiled-coil motif containing)
- TAF1 (TATA-box binding protein associated factor 1)
- HSPA8 (heat shock protein family A (Hsp70) member 8)
- RB1 (RB transcriptional corepressor 1)
- BAG2 (BAG cochaperone 2)
- E2F1 (E2F transcription factor 1)
- UBE3A (ubiquitin protein ligase E3A)
- YY1 (YY1 transcription factor)
- MYC (MYC proto-oncogene, bHLH transcription factor)
- PPP2R1A (protein phosphatase 2 scaffold subunit Aalpha)
- HSPA1A (heat shock protein family A (Hsp70) member 1A)
- UBC (ubiquitin C)
- TP53 (tumor protein p53)
- TBP (TATA-box binding protein)
- UBA52 (ubiquitin A-52 residue ribosomal protein fusion product 1)
- AIP (AHR interacting HSP90 co-chaperone)
- UBB (ubiquitin B)
- HNRNPM (heterogeneous nuclear ribonucleoprotein M)
- POLA1 (DNA polymerase alpha 1, catalytic subunit)
- RPS27A (ribosomal protein S27a)
